# glutamate-5-semialdehyde dehydrogenase activity (GO:0004350)

Organism: Homo sapiens
Source: miEAA, GO Annotations indirect mature

microRNAs (11):
hsa-miR-124-3p, hsa-miR-16-5p, hsa-miR-20a-5p, hsa-miR-3124-3p, hsa-miR-4263, hsa-miR-4282, hsa-miR-4709-3p, hsa-miR-4762-5p, hsa-miR-4799-5p, hsa-miR-576-5p, hsa-miR-744-5p
